Organism: Schizosaccharomyces pombe
Source: PomBase single-locus phenotype annotations

Genes whose perturbation gives this phenotype (2):
- dis3 (3'-5' exoribonuclease subunit Dis3): dis3+ (wild_type, Overexpression, Other) PMID:31294478
- sen1 (helicase Sen1): sen1delta (deletion, Other) PMID:31294478

Phenotype: increased transcriptional readthrough at RNA polymerase III-transcribed genes
A phenotype in which a transcript synthesized on a DNA template by RNA polymerase III is longer than normal due to transcription beyond the normal termination site.
Identifier: FYPO:0006984
Synonyms: increased transcript length due to transcriptional readthrough at RNA polymerase III-transcribed genes
Parent terms: is a increased transcriptional readthrough
